# PHF21A (PHD finger protein 21A)

Organism: Homo sapiens
Source: ChEA3 tissue library, prostate
Content: genes co-expressed with the factor in samples of this tissue

Co-expressed genes (300):
SEC31B, FRMD4A, NFASC, FNBP4, POGZ, DIP2C, ASH1L, PPP1R13B, DNHD1, CRY2, NPIPA1, GAB2, TRIM66, TTC17, SBF2, PBX1, VSTM4, CGNL1, TACC2, HERC1, PPP1R12B, KIAA1217, ATXN2, ACCS, NPIPB5,
SVIL, CREBBP, MRTFB, MACF1, EP400, CHD2, TNRC6A, NBPF9, CLK3, SETBP1, CACNA1C, SMARCC2, VPS13D, TNRC6C, SRRM2, EZH1, MARF1, MDM4, ZNF609, RSF1, PCF11, LTBP3, MAP3K12, NUMA1, MAP6,
ATG16L2, KMT2A, HERC2P9, GSDMB, ERC1, ZEB1, NADSYN1, BBS1, DIP2C-AS1, MCF2L, KANSL1, UBAP1L, ARHGAP17, CFAP70, TP53BP1, NUTM2D, ACACB, PACS1, EPC1, PARVA, EVL, GTF2IRD2B, NBEA, NUTM2B, EP400P1,
CLEC16A, TMEM63A, SORBS1, MLXIP, AKAP13, PLXDC2, MYO9A, CACNB2, MADD, IRAG1, KDM5D, SIK2, CRTC3, INSYN2A, STARD9, ZNF83, PCSK7, SYT15, TCF7L2, CHD9, SYT17, BPTF, C2CD3, GARRE1, SMG6,
LRRC37A2, ENTPD1, SHANK2, PIEZO2, CALCOCO1, ITIH5, KMT2D, HMCN1, HECTD4, NPIPB4, MBD6, TTLL3, TNRC6B, RIC3, ENOSF1, FBXL20, ARHGAP12, PTPRJ, FARP1, DENND2B, KATNIP, ATF7IP, INSR, NEDD4, ZNF439,
NBPF19, PATJ, BAZ2B, PLEKHA7, GABBR1, GVINP1, SZT2, LUC7L, GARNL3, LONRF2, CBFA2T2, AF111168.1, ZNF224, CATSPER2, CLMN, YLPM1, RP11-274B21.1, RABGAP1L, CFLAR, ZNF37BP, LRP1, ZNF767P, BCO2, PEAK1, ARID5B,
TPM1, AMBRA1, MYO1F, NPIPB3, TPCN2, NCOR1, SLC27A1, MBD5, ZNF160, NRIP2, TUT4, STAG3L5P, SECISBP2, MPPED2, BTRC, VPS53, PHC1, LDB3, ARID1B, SMG1, WSB1, UBR4, NRXN2, GALNT16, ZNF333,
MEF2D, FNBP1, PCCA, AP000347.2, TSC1, MPDZ, SFSWAP, MRNIP, TSSC2, N4BP2L1, NHSL2, TSPAN18, AC004813.1, GTF2IRD2, DACH1, ZNF875, LA16C-431H6.6, TCTN1, RORA, PRKCB, ZFP14, POU2F1, BLTP1, GOLGA8A, XRRA1,
AGO3, SCAND2P, LRMDA, ZNF445, CSRP1, MAPT, ANKS3, MIDEAS, PHF12, LRCH3, ZNF814, ATRNL1, ATP6V0A1, ACOT11, SSBP2, PLEKHA5, CSAD, SCART1, IL16, ZSCAN30, OGA, ZZEF1, PLEKHM1P1, ECHDC2, CSPG4P12,
KIAA1328, AHI1, ZNF532, IL10RA, RC3H1, TET1, REV3L, AC109486.1, ZNF483, ARHGEF7, CHD6, HYPK, POLR2J3, CRACR2A, RPAP2, CEP112, TBC1D10C, CRMP1, CDHR5, LRCH1, PHLDB1, OR7E47P, SOX13, SYNRG, RNF213,
IL18BP, SYT7, ADCY4, UVRAG, NAV1, GOLGA8N, SNX29P2, SNX1, NRDE2, AFDN, CDKL5, NOPCHAP1, SLCO2B1, AL353898.1, ARL17B, MLLT6, SETD5, MYO18A, TNS2, KMT2E, ARID1A, LRRC37A3, ESRRG, SYNE2, SMG1P1,
TRIM56, ZNF25, MAP1A, WFDC1, SLC25A29, RP11-124L9.2, MAPK8IP3, TEP1, ZNF274, ATP9B, TSKU, PARD3B, SFT2D2, DNAH1, MED13L, ZNF33A, ABCA5, GOLGA2P5, AL023875.1, MAGI1, FAM241A, PYGM, SYT2, RALGPS1, WDFY4
